GO term: corticosterone secretion
Species: Gallus gallus
Database: Gene Ontology annotations
Description: The regulated release of corticosterone into the circulatory system. Corticosterone is a 21-carbon steroid hormone of the corticosteroid type produced in the cortex of the adrenal glands.
Identifier: GO:0035934
Parent terms: is a organic hydroxy compound transport; is a glucocorticoid secretion
Aspect: biological process
Evidence codes: IEA electronic annotation

Genes annotated directly (1):
- KCNQ1 (potassium voltage-gated channel subfamily Q member 1): involved in, IEA
